Organism: Homo sapiens
Source: Probes & Drugs

Targets (4):
- ADRA1A (adrenoceptor alpha 1A): cellular pActivity 5.08
- KCNH2 (potassium voltage-gated channel subfamily H member 2): biochemical pActivity 5.11
- MLNR (motilin receptor): biochemical pActivity 5.11
- NR1I2 (nuclear receptor subfamily 1 group I member 2): biochemical pActivity 4.57

Compound: colforsin daropate
